Regulator: Aire (autoimmune regulator)
Organism: Mus musculus
Source: RegNetwork

Targets (41):
- Ranbp9 (RAN binding protein 9)
- Ranbp2 (RAN binding protein 2)
- Srsf3 (serine and arginine-rich splicing factor 3)
- H2ac6 (H2A clustered histone 6)
- Kpnb1 (karyopherin subunit beta 1)
- Cand1 (cullin associated and neddylation disassociated 1)
- Chd6 (chromodomain helicase DNA binding protein 6)
- Mcm6 (minichromosome maintenance complex component 6)
- Ruvbl2 (RuvB-like AAA ATPase 2)
- Rad21 (RAD21 cohesin complex component)
- Top2a (topoisomerase (DNA) II alpha)
- Pabpc1 (poly(A) binding protein, cytoplasmic 1)
- Nasp (nuclear autoantigenic sperm protein (histone-binding))
- Pcna (proliferating cell nuclear antigen)
- Nop56 (NOP56 ribonucleoprotein)
- Aire (autoimmune regulator)
- Mybbp1a (MYB binding protein (P160) 1a)
- Msh6 (mutS homolog 6)
- Snrpb (small nuclear ribonucleoprotein B)
- H2bc18 (H2B clustered histone 18)
- Prkdc (protein kinase, DNA activated, catalytic polypeptide)
- Ipo7 (importin 7)
- Nup93 (nucleoporin 93)
- Msh2 (mutS homolog 2)
- Gcn1 (GCN1 activator of EIF2AK4)
- Supt16 (SPT16, facilitates chromatin remodeling subunit)
- Smc3 (structural maintenance of chromosomes 3)
- Smc1a (structural maintenance of chromosomes 1A)
- Trim28 (tripartite motif-containing 28)
- H3c10 (H3 clustered histone 10)
- Eftud2 (elongation factor Tu GTP binding domain containing 2)
- Srsf2 (serine and arginine-rich splicing factor 2)
- Polr2a (polymerase (RNA) II (DNA directed) polypeptide A)
- Gemin5 (gem nuclear organelle associated protein 5)
- Lmnb1 (lamin B1)
- Xpo1 (exportin 1)
- Srsf1 (serine and arginine-rich splicing factor 1)
- Mcm2 (minichromosome maintenance complex component 2)
- Polr2b (polymerase (RNA) II (DNA directed) polypeptide B)
- Snrpd3 (small nuclear ribonucleoprotein D3)
- Ddx17 (DEAD box helicase 17)
